microRNA set: GO0072584 caveolin mediated endocytosis
Species: Rattus norvegicus
Database: miEAA, miRWalk GO mature

microRNAs (1):
- rno-miR-290
